GO0032008 positive regulation of tor signaling cascade
Rattus norvegicus, miEAA, miRWalk GO mature

microRNAs (1):
rno-miR-290
